Organism: Homo sapiens
Source: MSigDB 2026.2.Hs, GO molecular function

Members (60):
CACNG1 PDE4B CABP1 NRXN1 AMBP CALM2 STAC3 MCUB CACNB3 FKBP1A NPY FKBP1B CACNB4 CABP4 STX1A CACNG8 STAC2 GRM7 CABP5 GRM3 C8orf44-SGK3 PRKG1 CABP2 STIM1 HPCAL4
NPY2R GRM2 CACNG4 NRXN2 PRKCB PDE4D SRI CAV3 PACSIN3 CACNG6 REM1 STAC TSPAN13 CACNG7 CACNB1 RASA3 STIM2 GSTM2 REM2 CALM1 ITPR1 YWHAE TNNI3 RRAD STIMATE
CALM3 GEM SGK3 NOS1 SLC30A1 ATP2A2 PHPT1 SGK1 ATP2A3 MICU1

Gene list: GOMF_CALCIUM_CHANNEL_REGULATOR_ACTIVITY
calcium channel regulator activity
Exact source: GO:0005246
